Gene set: cpeptide
Species: Homo sapiens
Database: Harmonizome dataset GeneRIF Biological Term Annotations
Set type: biological term
Association: gene-biological term associations from literature-supported statements describing functions of genes
Measurement: association by literature curation

Genes (29):
- ADIPOQ (adiponectin, C1Q and collagen domain containing)
- ATM (ATM serine/threonine kinase)
- BACE2 (beta-secretase 2)
- CELA3B (chymotrypsin like elastase 3B)
- ENO1 (enolase 1)
- GCG (glucagon)
- GIP (gastric inhibitory polypeptide)
- HKDC1 (hexokinase domain containing 1)
- HLA-DQB1 (major histocompatibility complex, class II, DQ beta 1)
- HLA-DRB1 (major histocompatibility complex, class II, DR beta 1)
- IAPP (islet amyloid polypeptide)
- IGFBP1 (insulin like growth factor binding protein 1)
- INS (insulin)
- MAPK1 (mitogen-activated protein kinase 1)
- MAPK3 (mitogen-activated protein kinase 3)
- PRKCB (protein kinase C beta)
- PRKCD (protein kinase C delta)
- PRKCE (protein kinase C epsilon)
- PROC (protein C, inactivator of coagulation factors Va and VIIIa)
- RELA (RELA proto-oncogene, NF-kB subunit)
- SHBG (sex hormone binding globulin)
- SLC22A1 (solute carrier family 22 member 1)
- SLC22A2 (solute carrier family 22 member 2)
- SLC30A8 (solute carrier family 30 member 8)
- TGFB1 (transforming growth factor beta 1)
- TGM2 (transglutaminase 2)
- TNF (tumor necrosis factor)
- TRIP6 (thyroid hormone receptor interactor 6)
- ZEB1 (zinc finger E-box binding homeobox 1)
